familial lipoprotein lipase deficiency
Danio rerio, Alliance of Genome Resources disease annotations

A familial hyperlipemia characterized by a deficiency of the enzyme lipoprotein lipase and the subsequent build up of chylomicrons and increased plasma concentration of triglycerides.

Identifier: DOID:14118
Synonyms: Burger Grutz Syndrome; Burger-Grutz syndromes; C-II Anapolipoproteinemia; C-II anapolipoproteinemias; Essential Familial Hyperlipemia; essential familial hyperlipemias
Parent terms: is a autosomal recessive disease; is a familial chylomicronemia syndrome; is a Hyperlipoproteinemias
Evidence codes: IEA electronic annotation; TAS traceable author statement

Associated genes (2):
- apoc2 (apolipoprotein C2): implicated, TAS (sd38) PMID:28107429
- lpla (lipoprotein lipase a): implicated via orthology, IEA based on LPL (Hsa), Lpl (Mmu)
